Gene list: Panuveitis
Species: Homo sapiens
Database: Harmonizome dataset DISEASES Experimental Gene-Disease Association Evidence Scores 2025
Set type: disease
Association: gene-disease associations by integrating evidence from experimental studies
Measurement: genetic association by data aggregation from genome-wide association and other genetic association studies

Genes (13):
ZNF398, ZNF783, ZNF212, ZNF282, RBAK, CAST, ERAP1, ERAP2, HLA-B, IL23R, C1orf141, IL12RB2, ETV1
